Organism: Danio rerio
Source: Gene Ontology annotations
Aspect: cellular component
Evidence codes: IBA biological aspect of ancestor; IEA electronic annotation; ISS sequence or structural similarity

Genes annotated directly (2):
- yju2 (YJU2 splicing factor homolog): part of, IBA; IEA
- rbm22 (RNA binding motif protein 22): part of, IBA

Genes annotated directly: part of, ISS (4):
casc3, cwc22, eif4a3, rbm8a

GO term: U2-type catalytic step 1 spliceosome
A spliceosomal complex that is formed by the displacement of the U1 and U4 snRNPs from the precatalytic spliceosome; the U2, U5 and U6 snRNPs remain associated with the mRNA. This complex, sometimes called the activated spliceosome, is the catalytically active form of the spliceosome, and includes many proteins in addition to those found in the U2, and U5 and U6 snRNPs.
Identifier: GO:0071006
Synonyms: major catalytic step 1 spliceosome; U2-type activated spliceosome
Parent terms: is a U2-type spliceosomal complex; is a catalytic step 1 spliceosome
